actin cytoskeleton morphology: abnormal
Candida albicans SC5314, Candida Genome Database phenotype annotations

The size, shape, or appearance of the actin cytoskeleton.

Genes whose perturbation gives this phenotype (21):
- AGE3 (Age3p): null, homozygous diploid, classical genetics, actin patches are not concentrated at hyphal and germ tube tips PMID:20700541
- ARP1 (actin-related protein 1): null, homozygous diploid, classical genetics PMID:33363697
- ARP2 (actin-related protein 2): null, heterozygous diploid, classical genetics, actin patches are present, but decreased in number PMID:20141603; null, homozygous diploid, classical genetics, actin patches are absent while actin cables and cytokinetic rings are still present PMID:20141603
- BNI1 (formin): null, homozygous diploid, classical genetics, actin patches are delocalized in yeast-form cells, but actin localization is relatively wild-type in PMID:15914538; null, homozygous diploid, classical genetics, defect in actin patch polarity; delocalization of patches from bud to mother cell PMID:16215178
- BNR1 (Bnr1p): repressible, heterozygous diploid, classical genetics, delocalized actin patches PMID:15914538
- BUD2 (Bud2p): null, homozygous diploid, classical genetics, yeast-form cells exhibit an increased number of actin patches and some have aberrant morphology; hyp PMID:16002653
- CBK1 (serine/threonine protein kinase): null, homozygous diploid, classical genetics, defect in polarization of cortical actin patches, in both yeast-form and hyphal cells PMID:18843050; null, homozygous diploid, classical genetics, defect in polarization of cortical actin patches in both yeast-form and hyphal cells PMID:18843050
- ECM33 (Ecm33p): null, homozygous diploid, classical genetics PMID:26870022
- MOB2 (Mob2p): null, homozygous diploid, classical genetics, defect in polarization of cortical actin patches, in both yeast-form and hyphal cells PMID:18843050
- MYO2 (myosin 2): null, homozygous diploid, classical genetics, abolished F-actin cytoskeletal polarity PMID:12583918
- MYO5 (myosin 5): null, homozygous diploid, classical genetics, depolarization of actin patches PMID:12455956; null, homozygous diploid, classical genetics, depolarization of actin patches PMID:15470256
- NCE102 (Nce102p): null, homozygous diploid, classical genetics PMID:24281718
- RSR1 (Ras family GTPase): null, homozygous diploid, classical genetics, yeast-form cells exhibit an increased number of actin patches and some have aberrant morphology; hyp PMID:16002653
- RVS167 (amphiphysin): null, homozygous diploid, classical genetics, increased numbers of cortical actin patches, polarized distrubution to hyphal tips is lost PMID:20402797
- SAC6 (fimbrin): null, homozygous diploid, classical genetics PMID:27275845
- SLA1 (cytoskeletal protein-binding protein): null, homozygous diploid, classical genetics, defects in actin patch assembly and distribution PMID:20383711; null, homozygous diploid, classical genetics PMID:22787279
- SLA2 (Sla2p): null, homozygous diploid, classical genetics, abnormal actin patch morphology and localization, fewer and randomly oriented actin cables PMID:19778960
- SPA2 (Spa2p): null, homozygous diploid, classical genetics, abnormal actin distribution PMID:12940995
- SUR7 (Sur7p): null, homozygous diploid, classical genetics, depolarized cortical actin patches and septin mislocalization PMID:18799621
- VRP1 (Vrp1p): null, homozygous diploid, classical genetics PMID:20656786
- WAL1 (actin-binding protein): null, homozygous diploid, classical genetics, depolarization of actin patches PMID:15075276
